Organism: Homo sapiens
Source: Harmonizome dataset Klijn et al., Nat. Biotechnol., 2015 Cell Line Gene Expression Profiles
Set type: cell line
Association: gene-cell line associations by differential expression of gene across cell lines
Measurement: gene expression by RNA-seq

High expression (1192):
IQCN, TMEM254-AS1, BFSP1, LINC00662, OBSCN, TBC1D9B, AP1B1, CLCC1, SLC15A2, MTMR3, ARHGAP35, NPR3, RBSN, CEP170B, LOC730081, ACYP2, OXCT1, GOLGB1, NFIA, RHBDD3, PSME4, AKT1, LIMK2, SETD7, ADHFE1,
TSSK2, CFAP410, PRMT2, SLC35A3, AGPAT3, CRACR2B, TMEM254, MKRN2OS, RNF187, DSTN, NAPA-AS1, CES3, ALKBH5, TBC1D17, PDXDC1, CAPN7, DBT, CASZ1, DOP1B, LRRC75B, TUG1, BEND3P3, GRIN1, LOC100131132, C2CD2,
ELOVL5, PNPLA2, AUTS2, ALDOA, PLEKHF1, CRIP2, TRIM11, SHB, FGD5-AS1, ARHGAP44, MCCC1, PPP1R13B, IFITM10, GUCD1, PKP4, NAPA, SCPEP1, ASAP3, CLMN, LARGE1, RAF1, SLC30A7, NFIC, NEK11, GRIN2D,
ASTN2, SYDE2, ADSS1, ZXDB, DLG5, TBCK, AKR1A1, EPHX1, GPR107, FABP6, PIK3R3, H4C8, SETD5, SANBR, PPP1R37, P4HB, ECH1, LNX2, CSAD, TTLL5, ADAM15, RARRES1, PRR12, SUMO3, COPG1,
SLC25A1, VCP, H2BC21, NMD3, TET2, EGF, DIP2A, GM2A, PRKAA1, DGCR6, TRIP11, NHSL3, NPB, EGLN3, FLII, INF2, FASN, ERMP1, BRF1, AKT1S1, ZBTB7B, RTCA, SAP30L, GK5, ASCC2,
ZXDA, LMTK3, ZDHHC11, H2BC4, PNLDC1, RABEP1, NIPBL, CCSER2, SRPK3, CLDN1, DHCR24, PTBP2, VPS13D, FBXL8, PHEX, TESK1, TAF13, AJM1, SLC46A3, LSS, NSD1, COPB2, TRAPPC10, CD24, RIMOC1,
TSPAN17, AOC2, PIK3R1, PRR14L, DAP, SRGAP3, ACBD7, ETFDH, IL17RC, TFG, BRWD1, EAF1, PI4KB, MTMR12, CYTH2, SLC9A1, ZNF613, PHKG2, NSFL1C, GOLGA2, AMH, SLC71A1, TAOK2, BRK1, SREBF1,
TRPM4, ZNF649, MAP4K3, PACS2, LRP5L, VAPA, DGCR6L, AKAP10, AP3D1, MINDY3, NEURL1B, PDSS2, ESS2, VIPAS39, ZFYVE21, AP2A1, WDR26, BACE2, PTPRK, BTBD6, GOLPH3, SMCR8, MIR4321, PEX13, LMBRD2,
HOXC6, CDRT4, TVP23C-CDRT4, SLC37A1, SEC13, MYO9A, CATSPERG, MUC1, ZSCAN31, NBPF10, MIR4667, SELENBP1, RHBDL1, USP34, PADI2, PAK4, MED23, BSDC1, TBC1D24, GPATCH2L, ZBTB21, LOC642852, CHD9, H2BC12, SYNE4,
SORT1, SEC61A1, TBC1D9, GLUL, C5orf22, EMC3-AS1, MGC15705, EVI5L, SPECC1L, HSF4, TAB3, ALDH6A1, CLPTM1, MYPOP, PFN2, OTX1, ARFGEF3, ALDH3A2, AGL, DCTN3, ENAH, USP38, SLC16A8, NR3C2, DHDDS,
ADI1, PRMT9, RERE, TPD52L1, DCAF10, ME1, PLEKHM1P1, ACKR2, ACSL1, ZNF350, TTC3, ZNF497, NATD1, ALDH2, MCM3AP, SEC16A, CBR3-AS1, PRMT6, LGALS8, ACADM, GRHL1, GORASP1, ITIH4, FAM13A-AS1, PGCKA1,
EIF4ENIF1, PPFIA3, USP22, DIP2B, RASGRF1, ZBTB42, SIN3B, KLHL2, EPAS1, RNF114, ANKRD54, MSMP, MVK, PSMB4, SLC34A3, KLHL22, GRAMD2A, GSTM4, TMED10, KIAA1671, C22orf39, LOC100506639, SGMS2, KCNJ14, ANKRD50,
ARVCF, PREX1, HLCS, LOC100652925, ELAPOR1, NUDT14, ABCC11, CPEB4, SLC51A, SLC12A5, DDI2, H2BC8, PIAS1, SQSTM1, TMEM86A, GRAMD1C, XBP1, H2BC20P, MACO1, FTO, ARFGEF1, EIF4E, CEP70, URI1, ALKBH6,
GRHPR, DYNC1H1, HPX, MCM9, SCYL2, FAF2, LMAN2, CD164, RIPK4, MAN2B2, WDTC1, GUK1, DNAJB14, RAB1B, PSMD4, SLC2A11, UBR3, PHKB, ERLEC1, MIEF2, RAB4A, ENTPD3, MIR4749, CNOT6, ADCY4,
PTPRS, LGALS8-AS1, GGA1, CHKA, ATAD3C, ARL1, GPSM2, UFD1, NUDT16, PREP, SNRPD3, CCDC127, CACNA1I, SLC41A2, DHRS1, NAPG, FEM1B, UBTD2, ARHGAP27P1, GSK3B, GARRE1, RTCB, PTOV1, TRIM3, RNF185,
TALDO1, ECPAS, LSR, TBC1D10A, TATDN2, TMT1A, LOC692247, SELENOP, DICER1, ATP6V1A, H2BC5, CCDC152, LMNTD2, ALDH3B2, DUSP18, EPN3, ARF1, LLGL1, ZNF629, CDK3, YES1, PROM2, C17orf107, RAB43, GOLPH3L,
SNX7, ZMIZ1, PCYT2, MTA1, TCEA3, ABCF3, PPA2, BBS2, RNF38, EXOC3, COQ8B, TRAK2, CFAP263, PATZ1, BABAM1, SDHA, TPRN, MTERF2, ACBD3, ICMT, INPP5J, ADCY6, STXBP3, ZNF432, TOM1,
TMC4, ZNF223, CNFN, KNDC1, N4BP1, ANAPC2, CCDC186, TEX19, LCT, NPDC1, RNF224, PAIP1, LDLRAD4, ASCC3, H1-2, H2AC6, CAPN2, RGP1, CRELD1, LOC100287290, PDZD2, OSBP, PDXK, TANC1, MAPK7,
UQCR10, EPB41L4A, FAM13A, IQSEC2, DGCR2, BBOF1, BNIPL, TTC8, ZER1, H2BC11, LOC728613, PCNT, YWHAH, PAPSS1, RNASEL, DHTKD1, THUMPD3, ABHD5, RBL2, DENND1B, TMCC1, GCAT, MICAL3, FAM110A, LOC100131691,
POFUT2, EEA1, TRAPPC12, MBNL1-AS1, PPP1R26-AS1, SMAD1, SELENOM, NAAA, PI4KA, GREP1, GFOD2, CBX5, ROGDI, UBXN4, NFIB, IRX5, MBD6, PEX11A, IFT172, LOC145837, MMAA, FBXW2, SIPA1L3, RC3H2, ZNF839,
TOM1L2, CARD14, ZNF233, ZNF436, TFPT, TMCC3, EIF3L, MTUS1, PIK3CB, RNF10, PPT1, UBL3, ZFP36L1, SHMT1, TMEM134, SATB1, SLC25A51, DVL3, NEIL1, MORC2, TSPYL1, ESCO1, PDXDC2P, CAB39, ARHGAP33,
PPP4R3B, ZNF25, CCDC149, COL11A2, RAB33B, PILRB, LOC100133039, PPIL2, ROM1, IFT27, PSMD8, THUMPD3-AS1, FBXW11, ZNF615, KIF22, IMPA2, GNA11, UBE2L3, DMPK, TJP3, SMG1P5, SUSD2, NXPE3, TBC1D10B, SIDT1,
SYTL1, SLC35B3, PLIN4, SLC25A29, CFAP44, USP14, SLC39A11, ADGRV1, STRN4, SYT15, ZNF346, TMEM185A, LINC01278, RIPK1, USP18, CIPC, FNBP1L, MT-CO1, MORC2-AS1, HMGN1, MAP2K3, PROSER1, FOXO3, SMTN, NHLRC3,
TRPS1, SPHAR, TMCO4, BTD, UBOX5, APOL4, CCDC106, REEP5, WIZ, NOTCH3, PTOV1-AS1, PFKL, IBA57, RNF144B, FHIP1A, PLEKHA6, BCL2L13, PIP5K1C, DNASE1L2, IL18BP, FBXL5, SLC25A24, MARCHF2, COBLL1, TMEM8B,
SLC26A1, ENDOV, MYH11, ACOX1, PGAM2, EPM2AIP1, LINC00999, MINAR1, RREB1, HECTD4, SPPL2B, ELOA-AS1, ZNF687, SYBU, PTPN21, PPIEL, VPS45, NUDT19, FOXRED2, KIAA1217, BICRA, RCOR1, NBPF3, MON2, TNS2,
NECTIN4, MBD4, C21orf58, DROSHA, HINT3, PRRG2, CNKSR1, COG6, CALM1, GHITM, AIFM3, PRPF38B, SLC35F5, SLC49A3, GNG13, DYNLT2B, TOLLIP, BLVRB, MAPK1, CTSD, GAB1, CIDECP1, AOC3, TMEM11, EPS8L2,
TMEM263, EFCAB14, DNAJB2, CAPNS1, PAPSS2, GPR157, LOC100507131, FBRS, VMAC, HLTF, RASSF7, PRSS8, ARSD, RAB5A, RBP5, ACVR1B, WFS1, CEP104, B3GNT9, TRIM16L, MAML1, MAZ, PLXNB3, IDUA, MPPE1,
RSRP1, LAMTOR3, DCAF11, UBE3B, GORASP2, PRSS53, DTNB, LINC01547, STAT3, ARID3C, NPLOC4, NOSTRIN, PLAAT4, JPH3, GNPTAB, KDM2A, SERINC2, ITFG1, GOLGA1, MIR4750, FBXO32, EPS8L1, NBEA, PGD, ZNF264,
REEP6, TBC1D20, AMFR, APAF1, CBR3, TMEM40, ZNF841, TTC19, ZNF680, GNB1, ATP13A2, TNK1, TOP3A, REL, CCNO, MIR4701, MCM3AP-AS1, WDR62, NKPD1, LOC100652999, FYCO1, POP4, SIRT2, TCF25, ICOSLG,
ZNF552, RABGAP1, GOLGA5, LOC100132356, ZNF554, IFT122, DYRK1A, CDC42SE1, BTBD7, DNAJC21, HERC6, LRBA, ALDH7A1, NADK2, QRICH2, NANOS1, IDH1, CLCN3, PTGS1, ZNF526, PAWR, SLC31A2, SLC8A2, GPR75, SRCAP,
GBA2, SYT12, JAKMIP3, GOLGA2P5, ANXA11, RNF31, SEMA3F, H2AC13, DHRS3, ZNF224, PRRC2B, RNF130, SLC5A4, PRUNE1, MIR762, SEC16B, DTX4, LIN7B, CD47, MIR4761, TMTC3, BAMBI, SYNJ2BP, U2AF1L4, AP1G2,
C4B_2, FBXO42, ITPR1, RAPH1, IRGQ, CRYBG1, COMT, AMY2B, IL17RA, TRIP12, PITPNA, ZNF148, TANGO2, CIMAP2, RTL10, TRPV4, TBX1, SLC12A7, RANBP10, HID1, CKB, MPP3, SRGAP1, ARHGEF37, TSLIG3C,
SLC9A3-OT1, ZBTB5, CREB3L4, LASP1NB, TMF1, HDHD3, MRPL55, FBXO7, RAD1, C4B, FAM219A, SOS2, FGD5, COMMD2, KLC1, HADH, AKTIP, SPSB3, BAG5, TARS2, ZNF780A, OSBPL5, KIAA0232, CCDC174, MTFR1,
DCST2, CASP9, TSPAN9, TRIM54, MYH9, UBA7, OSBPL7, KANK1, PCNX3, ATXN2, EPN2, HECA, SLC43A2, MARK4, HMGB3, ECHDC2, VPS9D1, TMX2-CTNND1, SMARCA2, C4A, LOC100379224, SH3YL1, SELENOW, POLR3A, PIAS3,
GSTCD, NRG4, RASIP1, LNPK, JDP2, PARD3B, TMEM144, MOAP1, FANCG, FAM193B, PLXNB2, OXNAD1, MTHFR, PPP4R3A, NPAS1, PIGQ, CLTC, CREB3, SLC26A11, PALS1, ASIC3, SIRAL2, SLC25A34, GBF1, SERP1,
ZNF213, LOC284837, MCL1, PPM1L, CCNJL, CYB561, PAQR6, NDUFV3, ZNF652, C9orf163, CCNK, SDCBP2, BSCL2, HEBP2, NME3, LOC728730, PHC3, CALM3, KDM5B, CDH3, PHAF1, MEIS3, AP2M1, CLUL1, HMG20B,
PAPOLA, PARP9, SPINT2, VWA5A, WDPCP, FTCD, PLAA, BCAT2, PRRT3, SETMAR, CTNND1, LOC100507577, MAPK3, NISCH, FYTTD1, TEN1-CDK3, GPR137B, DUSP8, SETD1B, NBEAL1, BCR, LTB4R2, MAP7, ERMAP, FRK,
LOC100506354, ATP11B, CCDC157, SLC44A4, RPS6KL1, SASS6, SUB1, SLC4A11, LOC100505666, PSMD2, SPOPL, RNF168, ZNF417, PTPN11, FBXL17, EFNA3, MIR658, PLEKHH3, CRAMP1, TRAFD1, NHERF1, FCSK, CHAD, ATF7, IGSF9,
HYCC2, VEPH1, CLK4, ZNF461, FMO5, NECAB3, UNKL, NFYB, NBEAL2, MED15, TMEM39A, NGLY1, PRSS27, IL11RA, COPA, SSPOP, FHIP2B, ZNF28, MC1R, DGLUCY, ASPH, PPP2R1A, GCNT2, GOLGA4, LOC100507487,
CDK16, PILRA, PROSER3, HMGCS1, PRR22, CLBA1, MECP2, TMBIM6, TRIM62, TMC6, NCOA1, CHAF1B, HACD2, PNPLA7, RSRC1, EGFL7, RAP1GDS1, PLCH1, GATD3, SNAP29, ZFHX2, PRSS54, LMO4, RNPC3, SEC22A,
ZSWIM7, HOOK2, RAI1, ITPKC, DNAH10, ERG28, POR, TGFB3, ELF2, GRK6, HIVEP1, TMBIM4, PTPRF, CYB561D1, AREL1, MARK3, MSRB2, HYAL1, KMT2B, RAB12, FRRS1, SH3BP5, TMEM267, ATP6V0C, LINC00674,
C22orf23, SAMD12, PANX2, TRMT10A, CCDC159, RGS11, TNFSF13, EBLN3P, ZNF45, DMXL1, UBE2Q2, TMEM219, ATXN2L, ZBTB11, RAB40C, ZNF768, NUP210, PPIC, PRKACA, GAS2L1, SMPDL3A, PKIB, KBTBD7, LOC642361, MYO1H,
STXBP2, CSNK1D, SCAF1, A1BG-AS1, MARVELD2, TAPBP, LPIN1, H2BC18, TBL1XR1, PLEKHG4B, CAMK2G, CCDC117, TTC39A, TRMT10B, ARHGEF19, C1orf198, MUSTN1, BID, DNAJC10, RPS6KA5, TMEM143, STX6, MAGI3, ZNF529, GPT,
POMT1, LOC100287497, C19orf12, LPP-AS2, ALAD, WDR20, LOC339666, PROX2, TMED3, BRPF1, AP2S1, MPP7, SLC22A5, LAPTM4A, ZBTB35, MKNK2, TFDP2, GBP3, MFN1, CCDC6, SDC1, MXD3, BPNT2, MAPKAPK2, LENG8,
ELF3, FBXO4, NOL12, CACNA2D2, RNF213, GET1, TRADD, PATJ, ZNF713, BET1L, NAT1, PCMTD1, GABARAPL1, CBX2, TK2, RNF11, GGT1, HMGXB4, LIPH, ARID1A, ANO8, PANK3, TRIOBP, CPTP, ZNF74,
LTB4R, CRYBG3, LIMCH1, G6PD, AK9, EXOC8, XPO1, CTCF, SMARCA5-AS1, MED25, TMEM25, NECTIN2, CLEC2D, GLTP, PTCH2, ENSA, GPI, NDUFS6, SWI5, CD82, RAB7A, H3C2, INSIG2, GPR179, MFAP3L,
ZFP14, EFNA4, MX1, KCND1, ZNF304, NEBL, MTMR14, SETDB1, MYO1B, SLC35A2, H3C10, MAGED1, TADA2B, DNPEP, KIAA1191, SMG7, ZNF112, CABIN1, KAZN, OTULIN, IFI6, TSC22D3, TOB1, ITPKB, RNF7,
JAK2, PALLD, ALDH8A1, MIGA2, EIF4E3, ADIPOR1, LRIG1, PSMA5, ZNF585B, ANKRD23, COLQ, ZNF260, FBXO9, XRCC1, ATOSA, FBXO10, MYORG

Low expression (413):
AP3M1, ADK, GAS5-AS1, AMPD2, GAS5, GOSR2, SNORD80, SNORD47, MRPL50, VCL, PALB2, CACYBP, LOXL3, SNORA8, SLC29A1, PIN4P1, TRAPPC2L, SNORD81, LONRF1, MRPS14, PIGC, SNORA18, TAF1D, SNORD76, RPL36A,
SNORA1, FAM76B, CLN8, RAB30-DT, PINX1, MOSMO, ERICH1, SNORD78, LCMT1, HIKESHI, DGUOK, SNORA40, CDC27, ZKSCAN2, XPO6, BIN3, EARS2, PKD1L3, SECISBP2, CCDC90B, SNORD79, MED17, RBIS, DARS2, GTF2E2,
NKRF, C18ORF21, UBE2F-SCLY, USP54, RPL30, SNORA32, ABCA15P, PANX1, RPL9, RPS10, RPL17, LOC100508408, RPL39, SNORA2C, UTP14A, SCARNA17, MRPS28, FBXO25, COG7, VAMP4, HAUS1, MYH16, NOL8, TMEM126A, THAP1,
WBP11, NSMCE1, TPRKB, SNORD75, MIR1909, SCLY, PSTPIP1, RPL27A, EIF2S2, SNORD44, RPL23AP53, RPS23, FAM186B, RSL24D1, TEX10, C12orf60, HNRNPA1P10, NDUFAB1, HTRA2, PIM1, PCBP1, RPS13, DCTN5, LDHC, TMEM231,
TMEM126B, UBE2F, METTL13, MIR423, CEP57, MRM1, AGPAT5, CNNM2, CCT7, STX2, LOC100506990, SNORD5, NARS1, MTRF1L, LOC100506282, KLHL20, RECQL, SNORD58B, CHORDC1, SNORD6, CWC15, ANKRD49, MAPK1IP1L, RCCD1, ZBTB37,
C2orf42, PRAG1, EIF1, AFG2B, C1D, PICALM, C11ORF48, THG1L, PIP4P2, SCARNA9, ZFP1, MORF4L2-AS1, MRE11, TIMM8A, TRMO, ABRAXAS1, MIR4723, FAM216A, MRPL9, RPL17-C18orf32, CCDC25, ZNF596, WDR18, MCPH1, COPS9,
RBMX2, RBFA, RPL26, TMEM60, METTL9, ERN2, GEMIN6, MIR3658, SNORD77, PTBP1, RAN, THUMPD1, MTHFD1L, ARL2-SNX15, MPLKIP, ARHGAP17, SNORD4A, CDC34, RPL8, NDUFA10, RPL31, KDM8, SPAG4, WNT3, COMMD5,
DHRS4, LOC728024, ZNF34, LSM1, PPP1R35, RBM12, BOP1, NR2C2AP, LOC100506023, ATP5MK, RPS25, GATAD1, MRPS18C, ILKAP, FNTA, RPL13, TRIM35, TAPT1-AS1, TMEM209, ITGB3BP, RPS27, TIPIN, MUM1, EMG1, TTI2,
MAK16, ARL2, GLYCTK, ZNF101, PRMT3, CENPL, XPA, RPL4, ZNF232, ELOC, FAM185A, PPP1R14B, FAM156A, DAZAP1, EED, TBC1D2B, SNRPA1, TTC31, COP1, EIF3M, SNORD25, GOLT1B, MALT1, VASP, BTF3,
TMEM223, DUSP12, CCDC73, CCDC142, USP31, SNORA69, POLR3E, PVT1, LOC100507316, DUS4L, IER5, POLR1H, MIS12, AUP1, RPGR, FLJ44635, YARS2, MIR632, DTYMK, SLC16A1, DHODH, RPS18, ASB1, TIMM9, PET117,
RPL7, LRP2BP, GINS2, PFDN4, ADAT3, PDAP1, C18orf54, CDK4, KMT2E-AS1, SNRPE, SNORD68, NIFK-AS1, ANKRD42, ATP5F1D, INTS9, SFXN4, MCTS1, INO80C, SNORD17, DCUN1D3, NDUFAF7, RPL23, CTNNBL1, ZC3H10, ARL17A,
C9orf85, PPIL1, RPL27, UBXN8, SNORD14A, ELP2, FAM174C, COPS8, EEF1D, RNF138, CENPP, UQCRC2, DISP2, DDB2, INVS, PHB2, CAPN10, COPS6, UBXN1, CDR2, DUSP11, ARMC10, PLK3, UQCR11, SNORA3B,
SUGP1, TERF1, UFSP2, LIAS, PLAC8L1, ACMSD, EIF3CL, UBE3D, INTS13, PMAIP1, PRIMPOL, NDUFAF8, SNRPG, CACNB1, RP9, SNORD14B, PA2G4, RNF113A, RPS15A, PFDN6, LPCAT4, PIK3C3, RPS17, SLC3A2, WDR12,
SLC71A2, GIN1, EIF3E, MDS2, GCSH, PYROXD1, KARS1, VARS1, HDAC4, IST1, AHCY, RPLP0, BYSL, ERCC6L2, MIR4741, DERA, SNORA25, SNORD58C, LINC03124, NR1D1, LETM2, RFWD3, RBM48, CRLF3, RIOK3,
DDX50, MCCD1, THAP4, TRMT112, CDKL1, TAF5, AATF, CAMK2A, FRG1, YOD1, ARID5A, STK25, TSSK6, RP9P, PRRC2C, NXT1, ZNF23, GOLGA6L5P, BSG, EXOSC4, SOX7, TP53I3, CCDC138, MCMBP, POLR2E,
LDHA, PM20D2, SCAMP1-AS1, RNF126, RRP8, DUSP28, RPL23A, NT5C, CTU2, TIMM21, KLHDC4, ZNF394, CHST5, KTI12, RPL13AP20, RPS21, DOK1, RPL19P12, PSMD6, RPL38, TSPAN3, PLK1, ANP32B, FLJ13224, LEPROTL1,
NACA2, IMPA1, ANO7, XRN2, GARS1, KDSR, HDDC3, NRAS, GGA2, NOM1, AP3S1, RMC1, SNORD22

Gene set: HCC2688
cell line derived from breast (Klijn et al., Nat. Biotechnol., 2015)
